M15.7 Monocytes
Homo sapiens, BloodGen3 blood transcription modules

Module aggregate: A26
Method: co-expression across 16 blood transcriptome conditions

Genes (52):
- ADCY7 (adenylate cyclase 7)
- AHSA2P (activator of HSP90 ATPase homolog 2, pseudogene)
- ARHGAP30 (Rho GTPase activating protein 30)
- BLVRA (biliverdin reductase A)
- CALML4 (calmodulin like 4)
- CAST (calpastatin)
- CD163 (CD163 molecule)
- CDC42SE1 (CDC42 small effector 1)
- CLEC2B (C-type lectin domain family 2 member B)
- CMTM3 (CKLF like MARVEL transmembrane domain containing 3)
- CTNS (cystinosin, lysosomal cystine transporter)
- CYSLTR1 (cysteinyl leukotriene receptor 1)
- CYTH1 (cytohesin 1)
- DBI (diazepam binding inhibitor, acyl-CoA binding protein)
- FAM111A (FAM111 trypsin like peptidase A)
- FCHSD2 (FCH and double SH3 domains 2)
- GLMP (glycosylated lysosomal membrane protein)
- IFI27L2 (interferon alpha inducible protein 27 like 2)
- ITGB1 (integrin subunit beta 1)
- KRCC1 (lysine rich coiled-coil 1)
- LDLR (low density lipoprotein receptor)
- LOC124446
- LOC653496
- MICB (MHC class I polypeptide-related sequence B)
- NCKAP1L (NCK associated protein 1 like)
- PAF1 (PAF1 component of Paf1/RNA polymerase II complex)
- PLIN2 (perilipin 2)
- PRRC2A (proline rich coiled-coil 2A)
- RAB37 (RAB37, member RAS oncogene family)
- RAB3IP (RAB3A interacting protein)
- RHOB (ras homolog family member B)
- SAR1B (secretion associated Ras related GTPase 1B)
- SGSH (N-sulfoglucosamine sulfohydrolase)
- SIL1 (SIL1 nucleotide exchange factor)
- SLC25A20 (solute carrier family 25 member 20)
- SLC67A1 (solute carrier family 67 member 1)
- SMCO4 (single-pass membrane protein with coiled-coil domains 4)
- SMG5 (SMG5 nonsense mediated mRNA decay factor)
- SUGP1 (SURP and G-patch domain containing 1)
- SULT1A1 (sulfotransferase family 1A member 1)
- SULT1A2 (sulfotransferase family 1A member 2)
- TAGAP (T cell activation RhoGTPase activating protein)
- TICAM1 (TIR domain containing adaptor molecule 1)
- TMEM259 (transmembrane protein 259)
- TMEM79 (transmembrane protein 79)
- TNF (tumor necrosis factor)
- TTC1 (tetratricopeptide repeat domain 1)
- TTLL3 (tubulin tyrosine ligase like 3)
- UBE2L3 (ubiquitin conjugating enzyme E2 L3)
- UQCRB (ubiquinol-cytochrome c reductase binding protein)
- USF1 (upstream transcription factor 1)
- YIF1B (Yip1 interacting factor homolog B, membrane trafficking protein)
